# protein localization to site of double-strand break

Organism: Dictyostelium discoideum
Source: Gene Ontology annotations
Aspect: biological process
Evidence codes: IBA biological aspect of ancestor

Any process in which a protein is transported to, or maintained at, a region of a chromosome at which a DNA double-strand break has occurred.

Genes annotated directly (1):
- DDB_G0289547 (RNA recognition motif-containing protein RRM): involved in, IBA

Identifier: GO:1990166
Synonyms: protein localisation to site of double-strand break; protein localization to double-strand break site; protein localization to site of DSB
Parent terms: is a protein localization to chromosome
